hemochromatosis
Homo sapiens, Rat Genome Database disease ontology annotations

A metal metabolism disorder characterized by the accumulation of iron in various organs of the body.

Identifier: DOID:2352
Synonyms: bronzed cirrhosis; bronze diabetes; Familial Hemochromatoses; Familial Hemochromatosis; Genetic Hemochromatoses; Genetic Hemochromatosis
Parent terms: is a metal metabolism disorder; is a Iron Overload
Child terms with annotated genes: hemochromatosis type 4 (1); hemochromatosis type 1 (4); hemochromatosis type 3 (1); hemochromatosis type 5 (2); hemochromatosis type 2 (3); Neonatal Hemochromatosis (4); NEURODEVELOPMENTAL DISORDER WITH EPILEPSY AND HEMOCHROMATOSIS (1)
Evidence codes: EXP inferred from experiment; IAGP association of genotype and phenotype; ISO sequence orthology; ISS sequence or structural similarity

Genes annotated directly (17):
- AKR1D1 (aldo-keto reductase family 1 member D1): EXP from CTD PMID:18624455
- ALAD (aminolevulinate dehydratase): treatment, ISO PMID:3679087
- ALAS2 (5'-aminolevulinate synthase 2): severity, IAGP PMID:16446107
- B2M (beta-2-microglobulin): ISS from MouseDO
- BMP2 (bone morphogenetic protein 2): EXP from CTD
- BMP6 (bone morphogenetic protein 6): EXP from CTD PMID:19252486
- CP (ceruloplasmin): EXP from CTD PMID:17258727
- HAMP (hepcidin antimicrobial peptide): EXP from CTD PMID:16574947; IAGP from ClinVar; IAGP PMID:12469120; 7 more
- HFE (homeostatic iron regulator): EXP from CTD PMID:11050162; IAGP from ClinVar; IAGP PMID:10194428; 18 more
- HJV (hemojuvelin BMP co-receptor): EXP from CTD PMID:16868025; IAGP PMID:14647275
- HMOX1 (heme oxygenase 1): ISS from MouseDO
- HP (haptoglobin): EXP from CTD PMID:16597321
- MYO18A (myosin XVIIIA): IAGP from ClinVar
- SLC11A2 (solute carrier family 11 member 2): EXP from CTD PMID:11439223
- SLC40A1 (solute carrier family 40 member 1): EXP from CTD PMID:16457665
- TFR2 (transferrin receptor 2): EXP from CTD PMID:16935854; IAGP from ClinVar PMID:10802645; IAGP PMID:10802645; 9 more
- TNF (tumor necrosis factor): EXP from CTD PMID:16793930; IAGP PMID:11389006; IAGP PMID:16793930

Further genes annotated to more specific terms (5):
SMC1A FTH1 PIGA SCN2A STAT1
